lethal hydranencephaly-diaphragmatic hernia syndrome
Homo sapiens, GenCC gene-disease validity submissions

Identifier: MONDO:0018810

Genes (1):
- PLAT (plasminogen activator, tissue type): supportive (autosomal recessive, Orphanet) PMID:665314 PMID:6401391
